PMID27828716-Compound-21
Homo sapiens, Probes & Drugs

Targets (39):
- DAPK3 (death associated protein kinase 3): biochemical pActivity 5.9
- AURKB (aurora kinase B): biochemical pActivity 6.3
- LRRK2 (leucine rich repeat kinase 2): biochemical pActivity 5.9
- FLT3 (fms related receptor tyrosine kinase 3): biochemical pActivity 7.0
- MAP2K2 (mitogen-activated protein kinase kinase 2): biochemical pActivity 6.1
- ROCK1 (Rho associated coiled-coil containing protein kinase 1): biochemical pActivity 5.7
- TBK1 (TANK binding kinase 1): biochemical pActivity 6.1
- PDGFRB (platelet derived growth factor receptor beta): biochemical pActivity 6.5
- ACVR1 (activin A receptor type 1): biochemical pActivity 5.7
- PRKD3 (protein kinase D3): biochemical pActivity 5.5
- ALK (ALK receptor tyrosine kinase): biochemical pActivity 5.6
- MAP4K2 (mitogen-activated protein kinase kinase kinase kinase 2): biochemical pActivity 5.8
- NTRK2 (neurotrophic receptor tyrosine kinase 2): biochemical pActivity 5.7
- MAP4K4 (mitogen-activated protein kinase kinase kinase kinase 4): biochemical pActivity 6.5
- DYRK1B (dual specificity tyrosine phosphorylation regulated kinase 1B): biochemical pActivity 6.9
- DYRK1A (dual specificity tyrosine phosphorylation regulated kinase 1A): biochemical pActivity 7.0
- GSK3A (glycogen synthase kinase 3 alpha): biochemical pActivity 7.1
- TYRO3 (TYRO3 protein tyrosine kinase): biochemical pActivity 5.6
- CDK9 (cyclin dependent kinase 9): biochemical pActivity 6.2
- RET (ret proto-oncogene): biochemical pActivity 6.6
- PRKAA1 (protein kinase AMP-activated catalytic subunit alpha 1): biochemical pActivity 5.9
- FLT1 (fms related receptor tyrosine kinase 1): biochemical pActivity 5.8
- MST1R (macrophage stimulating 1 receptor): biochemical pActivity 6.5
- MAPK8 (mitogen-activated protein kinase 8): biochemical pActivity 5.9
- MAP2K1 (mitogen-activated protein kinase kinase 1): biochemical pActivity 6.0
- GRK5 (G protein-coupled receptor kinase 5): biochemical pActivity 6.4
- PTK2 (protein tyrosine kinase 2): biochemical pActivity 5.2
- CSF1R (colony stimulating factor 1 receptor): biochemical pActivity 6.9
- CSNK1A1 (casein kinase 1 alpha 1): biochemical pActivity 7.4
- CLK4 (CDC like kinase 4): biochemical pActivity 7.5
- IKBKE (inhibitor of nuclear factor kappa B kinase subunit epsilon): biochemical pActivity 5.7
- LTK (leukocyte receptor tyrosine kinase): biochemical pActivity 6.3
- AURKA (aurora kinase A): biochemical pActivity 5.8
- CLK2 (CDC like kinase 2): biochemical pActivity 6.4
- GSK3B (glycogen synthase kinase 3 beta): biochemical pActivity 7.5
- KDR (kinase insert domain receptor): biochemical pActivity 6.8
- CDK7 (cyclin dependent kinase 7): biochemical pActivity 7.4
- FGFR1 (fibroblast growth factor receptor 1): biochemical pActivity 5.5
- RPS6KA3 (ribosomal protein S6 kinase A3): biochemical pActivity 6.8
